# PMC2810629__F1

Organism: Homo sapiens
Source: Harmonizome dataset PFOCR Pathway Figure Associations 2024
Set type: pathway
Association: protein-pathway associations extracted from figures in published literature
Measurement: association by literature curation

Tale of Transforming Growth FactorB (TGFB) Signaling: A Soigné Enigma (Pathway Figure Optical Character Recognition, )

Genes (9):
DAB2 GSK3B RHOA SMAD2 SMAD3 SMAD4 SMURF1 TAB1 TRAF6

Study: PMC2810629
Link: https://pfocr.wikipathways.org/figures/PMC2810629__F1.html
